Gene list: CXXC1 human tf ARCHS4 coexpression
Species: Homo sapiens
Database: Enrichr library ARCHS4 TFs Coexp
Set type: genes whose expression correlates most with the named gene across public RNA-seq samples
Resource: http://amp.pharm.mssm.edu/archs4

Genes (299):
EIF3G, ZBTB7B, CIC, ZNF524, TMC6, ARFGAP1, KCNAB2, SH2B1, PTK2B, PNPLA6, TRADD, ARAP1, USP19, FBRS, FERMT3, POLRMT, EML3, E4F1, ZNF865, CAPN15, WAS, CNOT3, PTGES2, PARP10, FAM193B,
SF1, GTPBP6, IKBKG, NBEAL2, ARHGEF2, MAZ, RAVER1, CYBC1, PPP1R12C, RASAL3, SETD1A, NAA16, EFHD2, PRKCSH, PPP6R1, VPS51, CDC37, CYTH1, ATXN7L3, SRRM2, CCDC88C, GRK2, ARHGAP30, RBM42, MYO1G,
ZNF598, PPP1R9B, RHOT2, MAP1S, GNB2, EHBP1L1, PES1, RFX1, PPM1M, GAK, DGKZ, ATP13A1, TCIRG1, PIK3CD, LSP1, HNRNPUL2-BSCL2, TNFRSF14, MAN2B1, USF2, TRMT2A, CSK, UBTF, SHKBP1, DPP7, SELPLG,
IRF3, PITPNM1, TRAPPC14, SRRT, REXO1, IRF2BP1, KDM5C, CPSF1, DENND4B, PHF19, PFKL, OGFR, AKAP17A, ARHGDIA, PPAN, SGSM3, ZC3H3, OAZ1, NME2P1, NFKB2, GRK6, SDF4, HNRNPUL1, DAZAP1, NOC4L,
FASTK, DDX54, TGFB1, SIPA1, SCAF1, TRIM28, MICAL1, RNF126, ZYX, BTBD2, ENGASE, EDC4, PREB, SNRNP70, EGLN2, ACAP1, GZMM, FBXW5, TSC22D4, FBXL6, HCLS1, HNRNPA1P70, TMEM102, CHERP, WDR6,
SIRT6, KMT2B, INTS11, MLLT6, SEPTIN9, RAB35, CORO1A, PPAN-P2RY11, RGS19, MED15, CLASRP, INO80E, SUPT5H, ZNF646, PRPF19, SCAP, NEURL4, POLG, ZNF316, PTBP1, INPPL1, NOP53, MAP2K7, TRABD, GSDMD,
NUP210, TELO2, LENG8, AP5Z1, DUS1L, FZR1, STAT5B, SLC75A1, RPS6KA1, MGAT1, LDB1, PRR14, RAPGEF1, SBNO2, TAF1C, HSF1, MYO9B, LIMD2, PGGHG, HLA-A, WDR81, TLE5, MINK1, ATP2A3, RAC2,
KLF13, LRCH4, MAN2C1, AKAP8L, CLUH, MOGS, FMNL1, FAM78A, ARHGAP4, RNPEPL1, ZNF276, NDOR1, ABCA7, SYVN1, WASH2P, PCNX3, ABHD17A, CSNK1G2, WDTC1, SF3A1, DNM2, HDAC10, GMIP, RASGRP2, TP53I13,
CCDC88B, UBALD2, RAB5C, ANAPC2, TMC8, FAAP100, RALY, MAPK8IP3, TUBGCP6, CCAR2, ELL, SART1, PARVG, HGS, UPF1, TEPSIN, TAOK2, SLC38A10, PTPN6, RNF167, CRTC2, KRI1, LMF2, SUN2, PRRC2A,
ADAM8, SAP25, ATP6V0CP3, DCAF15, ZMIZ2, CAMTA2, ARHGAP45, RPL28, DBNL, SYMPK, PKN1, INTS1, MBD1, PPP4C, GNAI2, FUS, CYBA, C2CD4D, CTDP1, AXIN1, ACIN1, KLF16, ARHGEF18, CPSF7, SH3BP1,
CLCN7, ARHGEF1, RARA, LGALS9, HLA-B, ANXA11, DENND1C, XAB2, HDAC7, RNF166, TBC1D10C, ARHGAP27, GLI4, SBF1, NUCB1, TTC7A, PACS1, CCDC71, ATXN2L, DHX38, TYK2, VASP, NELFB, STXBP2, STK11,
SF3A2, POLD1, ARAF, DEF6, MED25, MAP3K11, ARRB2, CORO7, U2AF2, MRTFA, RNF44, CTDSP1, ZDHHC8, BRD2, CABIN1, PCBP1, GTPBP1, UNC13D, DDX20, FAM53B, GIGYF1, STAT6, RAB11B, CARMIL2
